# FUCA1

Organism: Homo sapiens
Source: Harmonizome dataset Pathway Commons Protein-Protein Interactions
Set type: interacting protein
Association: protein-protein associations from low-throughput or high-throughput protein-protein interaction data
Measurement: association by data aggregation

fucosidase, alpha-L- 1, tissue. The protein encoded by this gene is a lysosomal enzyme involved in the degradation of fucose-containing glycoproteins and glycolipids. Mutations in this gene are associated with fucosidosis (FUCA1D), which is an autosomal recessive lysosomal storage disease. A pseudogene of this locus is present on chr 2.[provided by RefSeq, Oct 2009] (NCBI Entrez Gene Database, 2517)

Genes (36):
- ANKRD28 (ankyrin repeat domain 28)
- APP (amyloid beta precursor protein)
- ARHGEF2 (Rho/Rac guanine nucleotide exchange factor 2)
- BARD1 (BRCA1 associated RING domain 1)
- BEND3 (BEN domain containing 3)
- C11orf58 (chromosome 11 open reading frame 58)
- CEP85L (centrosomal protein 85L)
- CERT1 (ceramide transporter 1)
- CLASP2 (cytoplasmic linker associated protein 2)
- CUL3 (cullin 3)
- DTNA (dystrobrevin alpha)
- GPRASP1 (G protein-coupled receptor associated sorting protein 1)
- KIF13B (kinesin family member 13B)
- KIF5B (kinesin family member 5B)
- MARK1 (microtubule affinity regulating kinase 1)
- MARK2 (microtubule affinity regulating kinase 2)
- MARK3 (microtubule affinity regulating kinase 3)
- PAXIP1 (PAX interacting protein 1)
- PHLPP1 (PH domain and leucine rich repeat protein phosphatase 1)
- PMPCA (peptidase, mitochondrial processing subunit alpha)
- PPIB (peptidylprolyl isomerase B)
- PPP6R3 (protein phosphatase 6 regulatory subunit 3)
- PRKCI (protein kinase C iota)
- RBM45 (RNA binding motif protein 45)
- RBM8A (RNA binding motif protein 8A)
- SNTB2 (syntrophin beta 2)
- UCHL1 (ubiquitin C-terminal hydrolase L1)
- UPF3B (UPF3B regulator of nonsense mediated mRNA decay)
- USP20 (ubiquitin specific peptidase 20)
- USP21 (ubiquitin specific peptidase 21)
- USP48 (ubiquitin specific peptidase 48)
- UTP18 (UTP18 small subunit processome component)
- UTRN (utrophin)
- VAV2 (vav guanine nucleotide exchange factor 2)
- VCL (vinculin)
- YWHAH (tyrosine 3-monooxygenase/tryptophan 5-monooxygenase activation protein eta)

Link: http://www.ncbi.nlm.nih.gov/gene/2517
